GO term: positive regulation of hydrogen peroxide biosynthetic process
Species: Macaca mulatta
Database: Gene Ontology annotations
Description: Any process that increases the rate, frequency or extent of hydrogen peroxide biosynthesis. The chemical reactions and pathways resulting in the formation of hydrogen peroxide (H2O2), a potentially harmful byproduct of aerobic cellular respiration which can cause damage to DNA.
Identifier: GO:0010729
Synonyms: positive regulation of hydrogen peroxide biosynthesis
Parent terms: is a regulation of hydrogen peroxide biosynthetic process; is a positive regulation of reactive oxygen species biosynthetic process
Regulates: positively regulates hydrogen peroxide biosynthetic process
Aspect: biological process
Evidence codes: IEA electronic annotation

Genes annotated directly (3):
- DUOXA1 (dual oxidase maturation factor 1): involved in, IEA
- DUOXA2 (dual oxidase maturation factor 2): involved in, IEA
- ZNF205 (zinc finger protein 205): involved in, IEA
